Organism: Drosophila melanogaster
Source: Gene Ontology annotations
Aspect: biological process
Evidence codes: IGI genetic interaction; IMP mutant phenotype

Genes annotated directly (4):
- otk (off-track): involved in, IGI with otk2 PMID:25010066
- ix (intersex): involved in, IMP PMID:26174668
- slpr (slipper): involved in, IMP PMID:16888342
- otk2 (off-track2): involved in, IGI with otk PMID:25010066

GO term: imaginal disc-derived female genitalia morphogenesis
The process in which the anatomical structures of female genitalia are generated and organized from the genital disc.
Identifier: GO:0048804
Parent terms: is a imaginal disc-derived genitalia morphogenesis; is a female genitalia morphogenesis; part of imaginal disc-derived female genitalia development
